Organism: Macaca mulatta
Source: Gene Ontology annotations
Aspect: biological process
Evidence codes: IEA electronic annotation

Genes annotated directly: involved in, IEA (6):
- CX3CR1 (C-X3-C motif chemokine receptor 1)
- ZFP36 (ZFP36 ring finger protein)
- FOXP1 (forkhead box P1)
- LTF (lactotransferrin)
- MAPKAPK2 (MAPK activated protein kinase 2)
- CD47 (CD47 molecule)

Further genes annotated to more specific terms (105):
- A0A1I7Q488
- ADAM10 (ADAM metallopeptidase domain 10)
- ADAM17 (ADAM metallopeptidase domain 17)
- ADIPOQ (adiponectin, C1Q and collagen domain containing)
- AGER (advanced glycosylation end-product specific receptor)
- AKAP8 (A-kinase anchoring protein 8)
- APP (amyloid beta precursor protein)
- ARFGEF2 (ADP ribosylation factor guanine nucleotide exchange factor 2)
- ARG2 (arginase 2)
- ARHGEF2 (Rho/Rac guanine nucleotide exchange factor 2)
- ARRB2 (arrestin beta 2)
- AZU1 (azurocidin 1)
- BPI (bactericidal permeability increasing protein)
- C1QTNF4 (C1q and TNF related 4)
- C5AR2 (complement C5a receptor 2)
- CACTIN (cactin, spliceosome C complex subunit)
- CCL3 (chemokine (C-C motif) ligand 3)
- CCR2 (C-C motif chemokine receptor 2)
- CD14 (CD14 molecule)
- CD2 (CD2 molecule)
- CD33 (CD33 molecule)
- CHRNA7 (cholinergic receptor nicotinic alpha 7 subunit)
- CIDEA (cell death inducing DFFA like effector a)
- CLEC4A (C-type lectin domain family 4 member A)
- CLEC7A (C-type lectin domain containing 7A)
- CLU (clusterin)
- CX3CL1 (C-X3-C motif chemokine ligand 1)
- CYBA (cytochrome b-245 alpha chain)
- DEFB114 (defensin beta 114)
- DHX9 (DExH-box helicase 9)
- ELF4 (E74 like ETS transcription factor 4)
- EPHB2 (EPH receptor B2)
- F6W2A6
- FADD (Fas associated via death domain)
- FCGR1A (Fc gamma receptor Ia)
- FCGR2A (Fc gamma receptor IIa)
- FRMD8 (FERM domain containing 8)
- FXR1 (FMR1 autosomal homolog 1)
- FZD5 (frizzled class receptor 5)
- GAS6 (growth arrest specific 6)
- GHSR (growth hormone secretagogue receptor)
- GSTP1 (glutathione S-transferase pi 1)
- HAVCR2 (hepatitis A virus cellular receptor 2)
- HMGB1 (high mobility group box 1)
- HSPB1 (heat shock protein family B (small) member 1)
- IFNGR1 (interferon gamma receptor 1)
- IGF1 (insulin like growth factor 1)
- IL10 (interleukin 10)
- IL12B (interleukin 12B)
- IL23A (interleukin 23 subunit alpha)
- IL27RA (interleukin 27 receptor subunit alpha)
- IL37 (interleukin 37)
- IL6 (interleukin 6)
- ILRUN (inflammation and lipid regulator with UBA-like and NBR1-like domains)
- IRAK3 (interleukin 1 receptor associated kinase 3)
- ISL1 (ISL LIM homeobox 1)
- LBP (lipopolysaccharide binding protein)
- LEP (leptin)
- LILRA5 (leukocyte immunoglobulin like receptor A5)
- LILRB1 (leukocyte immunoglobulin like receptor B1)
- LPL (lipoprotein lipase)
- LY96 (lymphocyte antigen 96)
- MAMU-E (major histocompatibility complex, class I, E)
- MAVS (mitochondrial antiviral signaling protein)
- MMP8 (matrix metallopeptidase 8)
- NFKBIL1 (NFKB inhibitor like 1)
- NLRC3 (NLR family CARD domain containing 3)
- NR1H4 (nuclear receptor subfamily 1 group H member 4)
- OAS1 (2'-5'-oligoadenylate synthetase 1)
- OAS2 (2'-5'-oligoadenylate synthetase 2)
- OAS3 (2'-5'-oligoadenylate synthetase 3)
- ORM1 (orosomucoid 1)
- PF4 (platelet factor 4)
- PLCG2 (phospholipase C gamma 2)
- PSEN1 (presenilin 1)
- PTPN11 (protein tyrosine phosphatase non-receptor type 11)
- PTPN22 (protein tyrosine phosphatase non-receptor type 22)
- PTPN6 (protein tyrosine phosphatase non-receptor type 6)
- PTPRC (protein tyrosine phosphatase receptor type C)
- PYCARD (PYD and CARD domain containing)
- RARA (retinoic acid receptor alpha)
- RIGI (RNA sensor RIG-I)
- RIPK1 (receptor interacting serine/threonine kinase 1)
- RIPK2 (receptor interacting serine/threonine kinase 2)
- SELENOK (selenoprotein K)
- SETD4 (SET domain containing 4)
- SLAMF1 (signaling lymphocytic activation molecule family member 1)
- SPHK2 (sphingosine kinase 2)
- STAT3 (signal transducer and activator of transcription 3)
- SYK (spleen associated tyrosine kinase)
- SYT11 (synaptotagmin 11)
- TGFB1 (transforming growth factor beta 1)
- THBS1 (thrombospondin 1)
- TIRAP (TIR domain containing adaptor protein)
- TLR1 (toll like receptor 1)
- TLR3 (toll like receptor 3)
- TLR4 (toll like receptor 4)
- TLR6 (toll like receptor 6)
- TLR9 (toll like receptor 9)
- TNFAIP3 (TNF alpha induced protein 3)
- TNFRSF8 (TNF receptor superfamily member 8)
- TREM2 (triggering receptor expressed on myeloid cells 2)
- VSIR (V-set immunoregulatory receptor)
- WNT5A (Wnt family member 5A)
- ZC3H12A (zinc finger CCCH-type containing 12A)

GO term: regulation of tumor necrosis factor production
Any process that modulates the frequency, rate or extent of tumor necrosis factor production.
Identifier: GO:0032680
Synonyms: regulation of cachectin production; regulation of TNF production; regulation of TNF-alpha production; regulation of tumor necrosis factor-alpha production
Parent terms: is a regulation of tumor necrosis factor superfamily cytokine production
Regulates: regulates tumor necrosis factor production
Child terms with annotated genes: negative regulation of tumor necrosis factor production (44); positive regulation of tumor necrosis factor production (66)
